# Stromal cells, Epididymis

Organism: Homo sapiens
Source: singleCellBase
Tissue: Epididymis

Markers, PMID 32855272 (1):
- VIM (vimentin)

Papers: An atlas of human proximal epididymis reveals cell-specific functions and distinct roles for CFTR
